positive regulation of DNA-templated DNA replication (GO:2000105)
Homo sapiens, miEAA, GO Annotations indirect mature

microRNAs (47):
hsa-miR-1228-3p hsa-miR-1271-3p hsa-miR-1343-3p hsa-miR-186-5p hsa-miR-193b-3p hsa-miR-1976 hsa-miR-20a-5p hsa-miR-2110 hsa-miR-23a-5p hsa-miR-23b-5p hsa-miR-2681-3p hsa-miR-3153 hsa-miR-325 hsa-miR-377-3p hsa-miR-3926 hsa-miR-4271 hsa-miR-4279 hsa-miR-4476 hsa-miR-4493 hsa-miR-4667-5p hsa-miR-4700-5p hsa-miR-4722-3p hsa-miR-4725-3p hsa-miR-4731-5p hsa-miR-4753-5p
hsa-miR-520g-3p hsa-miR-520h hsa-miR-550a-3-5p hsa-miR-550a-5p hsa-miR-550b-2-5p hsa-miR-660-3p hsa-miR-6727-3p hsa-miR-6733-5p hsa-miR-6739-5p hsa-miR-6742-3p hsa-miR-6747-3p hsa-miR-6778-3p hsa-miR-6780b-5p hsa-miR-6783-3p hsa-miR-6791-3p hsa-miR-6829-3p hsa-miR-6836-3p hsa-miR-6852-5p hsa-miR-6876-5p hsa-miR-8089 hsa-miR-939-3p hsa-miR-96-3p
